Organism: Homo sapiens
Source: Probes & Drugs

Targets (16):
- GABRB1 (gamma-aminobutyric acid type A receptor subunit beta1): biochemical pActivity 6.92
- GABRA1 (gamma-aminobutyric acid type A receptor subunit alpha1): biochemical pActivity 6.92
- GABRA4 (gamma-aminobutyric acid type A receptor subunit alpha4): biochemical pActivity 6.92
- GABRP (gamma-aminobutyric acid type A receptor subunit pi): biochemical pActivity 6.92
- GABRQ (gamma-aminobutyric acid type A receptor subunit theta): biochemical pActivity 6.92
- GABRB2 (gamma-aminobutyric acid type A receptor subunit beta2): biochemical pActivity 6.92
- GABRA3 (gamma-aminobutyric acid type A receptor subunit alpha3): biochemical pActivity 6.92
- GABRA2 (gamma-aminobutyric acid type A receptor subunit alpha2): biochemical pActivity 6.92
- GABRA5 (gamma-aminobutyric acid type A receptor subunit alpha5): biochemical pActivity 6.92
- GABRD (gamma-aminobutyric acid type A receptor subunit delta): biochemical pActivity 6.92
- GABRE (gamma-aminobutyric acid type A receptor subunit epsilon): biochemical pActivity 6.92
- GABRG3 (gamma-aminobutyric acid type A receptor subunit gamma3): biochemical pActivity 6.92
- GABRA6 (gamma-aminobutyric acid type A receptor subunit alpha6): biochemical pActivity 6.92
- GABRB3 (gamma-aminobutyric acid type A receptor subunit beta3): biochemical pActivity 6.92
- GABRG1 (gamma-aminobutyric acid type A receptor subunit gamma1): biochemical pActivity 6.92
- GABRG2 (gamma-aminobutyric acid type A receptor subunit gamma2): biochemical pActivity 6.92

Compound: PD181523
